Set: Oligosyndactyly
Species: Homo sapiens
Database: Enrichr library Rare Diseases AutoRIF ARCHS4 Predictions
Set type: genes associated with a disease
Resource: https://amp.pharm.mssm.edu/geneshot/

Genes (200):
ABL1, ACTN1, ACTN4, ADAM15, AGRN, AJUBA, AKT1, AKT1S1, ALDH4A1, ANKRD52, AP3D1, APH1A, APOA5, APP, ARFGAP1, ARHGAP35, ARHGEF17, ATN1, ATRN, B4GALT2, BAG6, BCAR1, BCL9L, BOK, BSG,
C1R, C1S, C4A, C8A, C8B, CAPN1, CAPNS1, CD151, CD276, CD81, CDC42BPB, CDC42EP1, CENPB, CEP170B, CERS2, CHPF, CHPF2, CKAP4, CLDN1, CLPTM1, CLUH, CNOT12, COL16A1, COL17A1, COL18A1,
CTNNA1, CTNND1, DAB2IP, DAG1, DDR1, DGCR2, DSP, DVL3, EIF4G1, EPHB4, EPHX1, EPS8L2, ERF, EXT2, FKBP10, FLNB, FN1, FSCN1, FTCD, GALNT2, GANAB, GIPC1, GJB3, GJB5, GNA11,
GPC1, GPR107, GTF3C1, HDLBP, HTRA1, IGSF3, INF2, INPPL1, INTS1, IRS1, ITGA3, ITGB5, ITIH1, ITIH4, JUP, KIF1C, KIRREL1, LAD1, LAMA5, LAMB1, LAMB2, LAMC1, LAMP1, LASP1, LRP1,
LRRC59, LSR, MAN1B1, MAP4, MARVELD1, MAT1A, MBL2, MGAT4B, MICALL1, MINK1, MOGS, MRC2, MST1, MTSS2, MYO1B, MYO1C, MYOF, NACC1, NCOR2, NDST1, NECTIN1, NFE2L1, NHSL3, NIBAN2, NOMO1,
NUCB1, OSMR, P4HB, PC, PERP, PHRF1, PKP3, PLCB3, PLOD1, PLOD3, PLXNA1, PLXNB1, PLXNB2, POR, PRKCSH, PTK7, PTMS, PTPA, PTPN23, PTPRF, PTPRK, PXDC1, RAB11FIP5, RAI1, RHBDF1,
RRBP1, RTKN, RUSF1, SACK1G, SACK1H, SBF1, SCAF1, SCRIB, SDC1, SDF4, SEC14L2, SEC16A, SEC61A1, SELENON, SEMA3F, SERINC2, SERPINB5, SERPINH1, SFN, SH3BP4, SH3PXD2A, SH3PXD2B, SHC1, SLC12A4, SLC27A4,
SLC38A10, SLC39A14, SLC39A7, SLC4A2, SMG5, SNX33, SREBF2, SURF4, TAOK2, TBC1D9B, TEAD3, TIMP2, TINAGL1, TM9SF4, TMEM184B, TMEM63B, TRAF7, TTYH3, UBA1, UPF1, USP5, VAV2, YAP1, ZC3H7B, ZDHHC5
